Organism: Mus musculus
Source: MSigDB 2026.2.Mm, GO biological process

Members (12):
Abcc8 Dtnbp1 Kcnj8 Kmo Nf1 Pak1 Ptger2 Ptgs2 Rab3gap1 Slc38a2 Snap25 Stxbp1

Set: GOBP_GLUTAMATE_SECRETION_NEUROTRANSMISSION
glutamate secretion, neurotransmission
Exact source: GO:0061535
